GO term: dicarboxylic acid transmembrane transporter activity
Species: Macaca mulatta
Database: Gene Ontology annotations
Description: Enables the transfer of dicarboxylic acids from one side of a membrane to the other. A dicarboxylic acid is an organic acid with two COOH groups.
Identifier: GO:0005310
Parent terms: is a carboxylic acid transmembrane transporter activity
Child terms with annotated genes: 3-sulfino-L-alanine: proton, glutamate antiporter activity (2); glutamate-gated receptor activity (18); L-glutamate transmembrane transporter activity (16); folic acid transmembrane transporter activity (2); bilirubin transmembrane transporter activity (1); alpha-ketoglutarate transmembrane transporter activity (6); methotrexate transmembrane transporter activity (2); C4-dicarboxylate transmembrane transporter activity (15); sodium:dicarboxylate symporter activity (8); oxalate transmembrane transporter activity (10)
Aspect: molecular function
Evidence codes: IEA electronic annotation

Genes annotated directly (2):
- SLC13A3 (solute carrier family 13 member 3): enables, IEA
- SLC25A10 (solute carrier family 25 member 10): enables, IEA

Further genes annotated to more specific terms (55):
ABCC2 GRIA1 GRIA2 GRIA3 GRIA4 GRID1 GRID2 GRIK1 GRIK2 GRIK3 GRIK4 GRIK5 GRIN1 GRIN2A GRIN2B GRIN2C GRIN2D GRIN3A GRIN3B SLC13A2 SLC13A5 SLC16A1 SLC17A6 SLC17A7 SLC17A8
SLC19A1 SLC1A1 SLC1A2 SLC1A3 SLC1A4 SLC1A5 SLC1A6 SLC1A7 SLC22A6 SLC22A7 SLC25A11 SLC25A12 SLC25A13 SLC25A18 SLC25A21 SLC25A22 SLC26A1 SLC26A10 SLC26A2 SLC26A3 SLC26A4 SLC26A5 SLC26A6 SLC26A7 SLC26A8
SLC26A9 SLC38A6 SLC46A1 SLC7A11 UCP2
